# RP11-298I3.1

Organism: Homo sapiens
Source: miEAA, NPInter mature

microRNAs (7):
- hsa-miR-9-5p
- hsa-miR-1271-3p
- hsa-miR-96-5p
- hsa-miR-491-3p
- hsa-miR-182-3p
- hsa-miR-892c-3p
- hsa-miR-1205
